Organism: Mus musculus
Source: MSigDB 2026.2.Mm, GO molecular function

Members (31):
- Dis3 (DIS3 homolog, exosome endoribonuclease and 3'-5' exoribonuclease)
- Pnpt1 (polyribonucleotide nucleotidyltransferase 1)
- Eri1 (exoribonuclease 1)
- Exd2 (exonuclease 3'-5' domain containing 2)
- Cnot1 (CCR4-NOT transcription complex, subunit 1)
- Parn (poly(A)-specific ribonuclease (deadenylation nuclease))
- Helz2 (helicase with zinc finger 2, transcriptional coactivator)
- Cnot6l (CCR4-NOT transcription complex, subunit 6-like)
- Cnot8 (CCR4-NOT transcription complex, subunit 8)
- Cnot7 (CCR4-NOT transcription complex, subunit 7)
- Xrn2 (5'-3' exoribonuclease 2)
- Polrmt (polymerase (RNA) mitochondrial (DNA directed))
- Isg20 (interferon-stimulated protein)
- Cnot6 (CCR4-NOT transcription complex, subunit 6)
- Pnldc1 (poly(A)-specific ribonuclease (PARN)-like domain containing 1)
- Pan3 (PAN3 poly(A) specific ribonuclease subunit)
- Supv3l1 (suppressor of var1, 3-like 1 (S. cerevisiae))
- Pde12 (phosphodiesterase 12)
- Eri2 (exoribonuclease 2)
- Toe1 (target of EGR1, member 1 (nuclear))
- Dis3l2 (DIS3 like 3'-5' exoribonuclease 2)
- Isg20l2 (interferon stimulated exonuclease gene 20-like 2)
- Exosc10 (exosome component 10)
- Myg1 (melanocyte proliferating gene 1)
- Eri3 (exoribonuclease 3)
- Rexo2 (RNA exonuclease 2)
- Cnot2 (CCR4-NOT transcription complex, subunit 2)
- Noct (nocturnin)
- Pan2 (PAN2 poly(A) specific ribonuclease subunit)
- Usb1 (U6 snRNA biogenesis 1)
- Dis3l (DIS3 like exosome 3'-5' exoribonuclease)

Gene set: GOMF_3_5_RNA_EXONUCLEASE_ACTIVITY
3'-5'-RNA exonuclease activity
Exact source: GO:0000175
